# Anterior second heart field cell, Mesoderm

Organism: Mus musculus
Source: CellMarker 2.0
Tissue: Mesoderm
Condition: normal

Marker genes (6):
- Dusp14 (dual specificity phosphatase 14): experiment (PMID 32561646)
- Fgf10 (fibroblast growth factor 10): experiment (PMID 32561646)
- Fgf8 (fibroblast growth factor 8): experiment (PMID 32561646)
- Isl1 (ISL1 transcription factor, LIM/homeodomain): experiment (PMID 32561646)
- Mef2c (myocyte enhancer factor 2C): experiment (PMID 32561646)
- Nkx2-6 (NK2 homeobox 6): experiment (PMID 32561646)

Papers: Hedgehog–FGF signaling axis patterns anterior mesoderm during gastrulation. Proceedings of the National Academy of Sciences of the United States of America 2020 (PMID 32561646)
